Organism: Mus musculus
Source: Alliance of Genome Resources curated wild-type expression
Aspect: anatomical structure

Genes expressed here (2):
- Dnmt1 (DNA methyltransferase 1): (TS23, RNA in situ)
- Col6a1 (collagen, type VI, alpha 1): (TS23, RNA in situ)

Structure: mesenchyme of paramesonephric duct of female, mesonephric portion
Identifier: EMAPA:30072
Parent terms: is a female reproductive system mesenchyme; part of paramesonephric duct of female, mesonephric portion
